Organism: Homo sapiens
Source: miEAA, NPInter mature

microRNAs (1):
- hsa-miR-183-3p

microRNA set: GUCD1
